# ATPase-coupled lipid transmembrane transporter activity

Organism: Rattus norvegicus
Source: Gene Ontology annotations
Aspect: molecular function
Evidence codes: IDA direct assay; ISO sequence orthology

Enables the transfer of a solute or solutes from one side of a membrane to the other according to the reaction: ATP + H2O + lipid(in) = ADP + phosphate + lipid(out).

Genes annotated directly (1):
- Abcc1 (ATP binding cassette subfamily C member 1): enables, IDA PMID:12867490; ISO

Further genes annotated to more specific terms (6):
Abcg4, Abcc3, Abcd1, Abcc4, Abcg1, Abcb11

Identifier: GO:0034040
Synonyms: ATP-dependent lipid transmembrane transporter activity
Parent terms: is a ATPase-coupled transmembrane transporter activity; is a lipid transmembrane transporter activity
Child terms with annotated genes: ABC-type bile acid transporter activity (3); ABC-type fatty-acyl-CoA transporter activity (1); ABC-type sterol transporter activity (2)
